Phenotype: abnormal cell cytoskeleton morphology
Species: Mus musculus
Database: Mouse Genome Informatics, Mammalian Phenotype annotations of single-gene genotypes
Description: any anomaly in the structure of the various filamentous elements that form the internal framework of cells, and typically remain after treatment of the cells with mild detergent to remove membrane constituents and soluble components of the cytoplasm
Identifier: MP:0020378
Parent terms: is a abnormal intracellular organelle morphology
Child terms with annotated genes: abnormal actin cytoskeleton morphology (22); abnormal microtubule cytoskeleton morphology (31); abnormal outer dense fiber morphology (42)

Genes whose perturbation gives this phenotype (11):
- Ar (androgen receptor): Ar<tm4(AR)Dmr>/Y PMID:16400023
- Bfsp2 (beaded filament structural protein 2, phakinin): Bfsp2<Dundee>/Bfsp2<Dundee> PMID:14667833; Bfsp2<tm1Raq>/Bfsp2<tm1Raq> PMID:12573667
- Cav1 (caveolin 1, caveolae protein): Cav1<tm1Mls>/Cav1<tm1Mls> PMID:21203469
- Cryba1 (crystallin, beta A1): Cryba1<tm1a(EUCOMM)Hmgu>/Cryba1<tm1a(EUCOMM)Hmgu> PMID:26863613
- Golga2 (golgin A2): Golga2<tm1.2Baos>/Golga2<tm1.2Baos> PMID:28055014
- Gpsm2 (G-protein signalling modulator 2 (AGS3-like, C. elegans)): Gpsm2<tm1a(EUCOMM)Wtsi>/Gpsm2<tm1a(EUCOMM)Wtsi> PMID:24135232
- Ighmbp2 (immunoglobulin mu DNA binding protein 2): Ighmbp2<nmd-2J>/Ighmbp2<nmd-2J> PMID:15269181
- Katnb1 (katanin p80 (WD40-containing) subunit B 1): Katnb1<tm1a(EUCOMM)Hmgu>/Katnb1<tm1a(EUCOMM)Hmgu> PMID:25521379
- Pkp2 (plakophilin 2): Pkp2<tm1Wbm>/Pkp2<tm1Wbm> PMID:15479741
- Pla2g6 (phospholipase A2, group VI): Pla2g6<tm1Tsu>/Pla2g6<tm1Tsu> PMID:21813701
- Rab18 (RAB18, member RAS oncogene family): Rab18<Gt(EUCE0233a03)Hmgu>/Rab18<Gt(EUCE0233a03)Hmgu> PMID:24764192

Further genes annotated to more specific terms (90):
- Csrp3 (cysteine and glycine-rich protein 3)
- Ube2b (ubiquitin-conjugating enzyme E2B)
- Ccdc38 (coiled-coil domain containing 38)
- Cdc42 (cell division cycle 42)
- Ctnnal1 (catenin alpha like 1)
- Lrrc46 (leucine rich repeat containing 46)
- Tle6 (transducin-like enhancer of split 6)
- Dnah2 (dynein, axonemal, heavy chain 2)
- Spag17 (sperm associated antigen 17)
- Qrich2 (glutamine rich 2)
- Coro7 (coronin 7)
- Spag6l (sperm associated antigen 6-like)
- Dynlt2b (dynein light chain Tctex-type 2B)
- Cfap69 (cilia and flagella associated protein 69)
- Dnah8 (dynein, axonemal, heavy chain 8)
- Fam50b (family with sequence similarity 50, member B)
- Pak2 (p21 (RAC1) activated kinase 2)
- Tnp2 (transition protein 2)
- Ripk4 (receptor-interacting serine-threonine kinase 4)
- Vps13b (vacuolar protein sorting 13B)
- Cfap65 (cilia and flagella associated protein 65)
- Btrc (beta-transducin repeat containing protein)
- Actl7b (actin-like 7b)
- Rhoq (ras homolog family member Q)
- Tex44 (testis expressed 44)
- Pou1f1 (POU domain, class 1, transcription factor 1)
- Prss55 (serine protease 55)
- Shc1 (src homology 2 domain-containing transforming protein C1)
- Rock2 (Rho-associated coiled-coil containing protein kinase 2)
- Poc1b (POC1 centriolar protein B)
- Tssk3 (testis-specific serine kinase 3)
- Ccdc34 (coiled-coil domain containing 34)
- Ccdc146 (coiled-coil domain containing 146)
- Lats2 (large tumor suppressor 2)
- Cpap (centrosome assembly and centriole elongation protein)
- Nckipsd (NCK interacting protein with SH3 domain)
- Tbc1d21 (TBC1 domain family, member 21)
- Camsap1 (calmodulin regulated spectrin-associated protein 1)
- Arhgap18 (Rho GTPase activating protein 18)
- Cul3 (cullin 3)
- Tmem67 (transmembrane protein 67)
- Cep152 (centrosomal protein 152)
- Mns1 (meiosis-specific nuclear structural protein 1)
- Cep135 (centrosomal protein 135)
- Brk1 (BRICK1, SCAR/WAVE actin-nucleating complex subunit)
- Dync2i2 (dynein 2 intermediate chain 2)
- Spag16 (sperm associated antigen 16)
- Ooep (oocyte expressed protein)
- Gadd45a (growth arrest and DNA-damage-inducible 45 alpha)
- Cfap44 (cilia and flagella associated protein 44)
- Cep78 (centrosomal protein 78)
- Limk1 (LIM domain kinase 1)
- Ccdc183 (coiled-coil domain containing 183)
- Lats1 (large tumor suppressor)
- Cetn1 (centrin 1)
- Elmod3 (ELMO/CED-12 domain containing 3)
- Cfap206 (cilia and flagella associated protein 206)
- Cfap61 (cilia and flagella associated protein 61)
- Cfap70 (cilia and flagella associated protein 70)
- Stmn2 (stathmin-like 2)
- Tulp2 (TUB like protein 2)
- Cobl (cordon-bleu WH2 repeat)
- Dido1 (death inducer-obliterator 1)
- Klf14 (Kruppel-like transcription factor 14)
- Kif20b (kinesin family member 20B)
- Map9 (microtubule-associated protein 9)
- Col12a1 (collagen, type XII, alpha 1)
- Cep250 (centrosomal protein 250)
- Myh9 (myosin, heavy polypeptide 9, non-muscle)
- Cfap43 (cilia and flagella associated protein 43)
- Cep72 (centrosomal protein 72)
- Mkrn2 (makorin, ring finger protein, 2)
- Spag4 (sperm associated antigen 4)
- Pla2g3 (phospholipase A2, group III)
- Whamm (WAS protein homolog associated with actin, golgi membranes and microtubules)
- Styxl1 (serine/threonine/tyrosine interacting-like 1)
- Katnal2 (katanin p60 subunit A-like 2)
- Odf2 (outer dense fiber of sperm tails 2)
- Nlrp5 (NLR family, pyrin domain containing 5)
- Cdc25a (cell division cycle 25A)
- Cdk5rap2 (CDK5 regulatory subunit associated protein 2)
- Brca1 (breast cancer 1, early onset)
- Bbs7 (Bardet-Biedl syndrome 7)
- Camsap3 (calmodulin regulated spectrin-associated protein family, member 3)
- Ppp1cc (protein phosphatase 1 catalytic subunit gamma)
- Actmap (actin maturation protease)
- 2700049A03Rik (RIKEN cDNA 2700049A03 gene)
- Tmem232 (transmembrane protein 232)
- Map1a (microtubule-associated protein 1 A)
- Chordc1 (cysteine and histidine rich domain containing 1)
